Disease: Amyotrophic Lateral Sclerosis, Sporadic
Species: Homo sapiens
Database: DisGeNET, all sources
UMLS: C1862941
Class: Disease or Syndrome

Score 0.3 or more (48):
SOD1, PON1, CLU, CNTF, CST3, CTSD, DCTN1, FMO1, HSF1, PRPH, TNF, XIAP, BCL2L1, BSG, CALB2, CASP1, CD7, CD68, CREBBP, FGF6, FOS, GABRA1, GBX2, GDI1, GFAP,
GRIA3, JAK3, JUND, KIF3C, LDLR, NEFH, PDGFA, PENK, RXRA, SELPLG, SHC1, SNAI1, TIAM1, TLE3, TMSB4X, VIM, WNT7A, INA, SIX2, LAT, DBX1, GSX2, OTOG

Score 0.1 to 0.3 (33):
- SOD2 (superoxide dismutase 2)
- VEGFA (vascular endothelial growth factor A)
- SERPINA3 (serpin family A member 3)
- SNCG (synuclein gamma)
- VPS54 (VPS54 subunit of GARP complex)
- C9orf72 (C9orf72-SMCR8 complex subunit)
- UNC13A (unc-13 homolog A)
- ERBB4 (erb-b2 receptor tyrosine kinase 4)
- CAMTA1 (calmodulin binding transcription activator 1)
- ANK3 (ankyrin 3)
- CTNND2 (catenin delta 2)
- FUS (FUS DNA/RNA binding protein)
- HOXD10 (homeobox D10)
- IDE (insulin degrading enzyme)
- ITGA9 (integrin subunit alpha 9)
- MOBP (myelin associated oligodendrocyte basic protein)
- OPCML (opioid binding protein/cell adhesion molecule like)
- MASP1 (MBL associated serine protease 1)
- SLC25A12 (solute carrier family 25 member 12)
- INPP4B (inositol polyphosphate-4-phosphatase type II B)
- ABCG1 (ATP binding cassette subfamily G member 1)
- KCNMB2 (potassium calcium-activated channel subfamily M regulatory beta subunit 2)
- OLFM4 (olfactomedin 4)
- SARM1 (sterile alpha and TIR motif containing 1)
- PSD3 (pleckstrin and Sec7 domain containing 3)
- TARDBP (TAR DNA binding protein)
- ZFYVE26 (zinc finger FYVE-type containing 26)
- MEG8 (maternally expressed 8, small nucleolar RNA host gene)
- METTL21A (methyltransferase 21A, HSPA lysine)
- CLVS1 (clavesin 1)
- ADGRD1 (adhesion G protein-coupled receptor D1)
- KRT18P55 (keratin 18 pseudogene 55)
- SLC9A9 (solute carrier family 9 member A9)

Score below 0.1, mostly text-mined (92):
IGFALS, OPTN, ANG, VCP, APOE, FGGY, ITPR2, DPP6, GRIA2, GRM2, HFE, SMN1, MATR3, KIFAP3, CAT, CHRNA4, STMN1, PFN1, PON2, ATXN2, SLC1A2, SMN2, SNRPN, SQSTM1, SNURF,
TBK1, ADARB1, APEX1, BDNF, C1QB, CCNF, CHGB, CHI3L1, CHRNG, CSNK1E, CYP27A1, DYNC1H1, EPHA3, EPO, GRN, GSR, HGF, IDI1, IL6, IL10, IL17A, KPNB1, MAPT, MMP9, MT1A,
MT1E, MTHFR, NUP98, P4HB, PON3, PTBP1, ATXN1, SLC18A2, TP53, XRCC1, SLC30A3, SLC33A1, NRXN3, SETX, SRRM2, SLC17A5, DISC1, RBMS3, UBQLN2, TREM2, TMEM106B, SLC30A6, PNO1, NDRG2, ALS2,
SUGP1, ARHGEF28, RTN4R, FTO, COASY, MAK16, IDI2, DNAAF1, CNTN4, HNRNPA3, XRCC6P5, MIR375, ERVK-2, ERVK-12, ERVK-22, ERVK-11, TPTEP2-CSNK1E
